# FOXR2 (forkhead box R2)

Organism: Homo sapiens
Source: ChEA3 tissue library, circulatory
Content: genes co-expressed with the factor in samples of this tissue

Co-expressed genes (300):
RP11-326A19.2, RP11-304C16.3, ATP5F1AP4, OR6C6, TBC1D3P3, GM2AP1, NCR2, RP11-546B8.6, RNASE9, RP11-510M2.8, SLC22A24, SLC25A51P2, CTD-2134P3.2, IL22, FAM166AP4, WHR1B, AC092421.1, SERPINA7, CADM3, VTA1P2, RFPL4A, ZKSCAN7P1, RBM48P1, RP11-111E14.2, ATP5PBP2,
RP11-307N16.7, IFNL2, RP11-136I13.2, CTC-326K19.6, RP5-903E17.2, IGLVI-63, OR51H1, SPACA1, BPIFB3, MSX2P1, OR5F1, RP11-160C18.4, GOLGA6L11P, OR4C46, AC004941.5, MTND4P31, IL31, CSAG2, STOML3, LARP7P3, GSX1, RP3-382I10.3, COP1P1, SPATA31D5P, RP11-669M2.2,
KRTAP4-5, FOXD4L6, IGLCOR22-1, OR8D4, TRAV14DV4, OR52X1P, RP11-241K18.2, OR4D2, CHST1, OOSP2, CBY2, RP11-69L16.6, OR52M1, AC092570.1, RP11-109M19.4, GH1, TVP23BP2, Z83313.1, RP11-440G2.2, SCGB1C1, RP11-613F22.7, PSMA8, OR6J1, RFPL4AL1, OR4K13,
OR6C1, RP11-29H23.6, RP11-126O22.3, TMT1AP1, ADAM1A, MAGEA9B, AC073464.4, CTD-3105H18.4, PCDHB8, CLEC1B, PGAM5P1, RP11-126O22.11, AC008155.2, SEMA3G, CYTL1, RP5-879K22.1, LRRC30, OR52N2, RP11-524C21.1, RP11-383G10.1, OR5G3, VTCN1, ESM1, CTXN3, EFCAB8,
SOX14, SPATA31D3, NUTF2P7, VN1R51P, OR10J7P, HMX3, RP11-72M10.4, MARCHF11, ENTHD1, OR2S1P, MLLT10P2, MPPED1, ESX1, MTCO2P1, FYTTD1P1, CCNA1, SRD5A2, LINC00266-2P, GNAT1, AF146191.6, ARHGAP36, SIGLECL1, SERPINE1, RP11-857B24.2, LRATD1,
BOLA2P3, ALOX12P1, RP1-47A17.1, TMEM151B, RP11-761N21.2, RP11-129H15.1, UBE2Q2P11, NLRP2B, BNIP5, MAGEB5, SLC22A14, IGLL3P, NCAN, TRIM51BP, LPCAT2BP, RP11-126O22.7, NANOS2, H2BP6, RP11-666A1.4, OR10J3, PTP4A1P6, OR10J8P, CD1A, ERV3-1, SNRPD2P2,
RP11-972P1.8, GTSF1L, PRSS57, RP11-293D9.2, RP11-323I15.2, PCED1CP, EPHA7, AMTN, CTC-490E21.12, GJA5, VHLL, HMX1, ANKRD26P1, RP11-107C16.2, EQTN, SERTM1, MMP10, CTC-559E9.12, SPMAP2L, FOXD4L4, RPS23P4, RP11-15H7.2, RP11-44N17.2, C16orf96, SH2D4B,
SRPX2, GABARAPL3, VWA3A, STRA8, CLCA1, AC010731.6, OR2A14, OCM, DKK3, LA16C-360H6.2, PIGUP1, RP13-254B10.1, SP6, RPL23AP84, OR11H4, PLA2G4C, RP11-146E23.2, TEX29, ABC13-47488600E17.1, COL25A1, NSG1, BTNL2, CTD-2224J9.8, OR4F16, OR4F29,
CELF3, DNM1P34, OR2K2, RP11-576N17.4, RP11-462H3.2, PDCL2, CDH12P1, CDH12P3, RP11-974F13, PRELID1P4, SCAMP5, CRISP2, RP11-184C23.4, PCDH12, RP5-1055C14.6, GPR119, TLR9, RP5-850E9.3, CPLX3, PPP1R2P2, CTAGE3P, MTND6P19, OR11N1P, RP11-1167A19.6, RP11-554D14.4,
WNT8A, GARIN1A, PSAT1P3, SLC6A21P, PRELID3BP4, NHLH1, OR10G8, RPL7L1P13, TUBB4BP3, AGGF1P10, TXNRD3, ZNF117, C19orf18, CTD-2313D3.1, RP1-241P17.7, IL9RP4, MSMB, SMIM23, OPALIN, RP11-407N17.3, MRPS15P1, OR9I2P, SYT9, NRCAM, LA16C-349E11.1,
RP11-423F24.3, HES2, OR9A4, ARB2BP, ZRSR2P1, EFNB1, TMEM121B, RP11-986E7.2, VSX2, MAJIN, RPS20P23, RP11-266L9.3, TNFRSF10B, TMEM140, UGT1A3, RP11-361F15.5, AC018696.1, IGKV1OR9-2, GALNTL6, TTC29, GJB4, ARHGDIG, ODF1, RP11-206P5.2, SAA4,
GPR139, GSTM2P1, PGF, JAK1, NAMPTP2, MARK2P9, ENPP7, UBE2Q2P12, OR6M1, SSTR3, DGAT2L7P, KRT8P43, HIGD1AP18, NR1I2, MANSC4, RP11-126O22.1, RP11-548K12.6, KLRG2, HMGN1P34, PLCB2, RP4-665N4.4, DUX4L46, CABP5, RP11-216L13.16, RP11-586K12.13
